Gene set: GOBP_OLFACTORY_NERVE_DEVELOPMENT
Species: Mus musculus
Database: MSigDB 2026.2.Mm, GO biological process
Description: olfactory nerve development
Exact source: GO:0021553

Members (8):
Dmd, Plxna1, Sall1, Slc24a4, Ntrk1, Cngb1, Chd7, Plxna3
